Disease: Charcot-Marie-Tooth disease type 1C
Species: Homo sapiens
Database: GenCC gene-disease validity submissions
Identifier: MONDO:0010995

Genes (1):
- LITAF (lipopolysaccharide induced TNF factor): strong (autosomal dominant, Labcorp Genetics (formerly Invitae)) PMID:603795 PMID:11713717; supportive (autosomal dominant, Orphanet) PMID:20301384; strong (autosomal dominant, PanelApp Australia) PMID:12525712 PMID:19541485
